Ophthalmoplegia
Homo sapiens, Enrichr library Jensen DISEASES

Set type: genes associated with a disease
Resource: http://diseases.jensenlab.org/

Genes (16):
- DGUOK (deoxyguanosine kinase)
- DHX34 (DExH-box helicase 34)
- MTRF1 (mitochondrial translation release factor 1)
- MTRF1L (mitochondrial translation release factor 1 like)
- MTRFR (mitochondrial translation release factor in rescue)
- MYH2 (myosin heavy chain 2)
- MYH3 (myosin heavy chain 3)
- MYH6 (myosin heavy chain 6)
- MYH8 (myosin heavy chain 8)
- NPC1 (NPC intracellular cholesterol transporter 1)
- NT5C3A (5'-nucleotidase, cytosolic IIIA)
- PABPN1 (poly(A) binding protein nuclear 1)
- PHOX2A (paired like homeobox 2A)
- RHNO1 (RAD9-HUS1-RAD1 interacting nuclear orphan 1)
- SLC9A6 (solute carrier family 9 member A6)
- ZNF541 (zinc finger protein 541)
